dapiprazole
Homo sapiens, DrugCentral

Targets (8):
- ADRA1A (adrenoceptor alpha 1A): antagonist; mechanism of action; gpcr
- ADRA1B (adrenoceptor alpha 1B): gpcr
- ADRA1D (adrenoceptor alpha 1D): antagonist; mechanism of action; pKi 8.388; gpcr
- ADRA2B (adrenoceptor alpha 2B): pKi 6.279; gpcr
- HTR1A (5-hydroxytryptamine receptor 1A): pKi 5.929; gpcr
- HTR2A (5-hydroxytryptamine receptor 2A): pKi 6.762; gpcr
- HTR2B (5-hydroxytryptamine receptor 2B): pKi 6.173; gpcr
- HTR2C (5-hydroxytryptamine receptor 2C): pKi 6.485; gpcr
